GO term: dolichol-linked oligosaccharide biosynthetic process
Species: Dictyostelium discoideum
Database: Gene Ontology annotations
Description: The chemical reactions and pathways resulting in the formation of dolichol-linked oligosaccharide, usually by a stepwise addition of glycosyl chains to endoplasmic reticulum membrane-bound dolichol-P.
Identifier: GO:0006488
Synonyms: dolichol-linked oligosaccharide anabolism; dolichol-linked oligosaccharide biosynthesis; dolichol-linked oligosaccharide formation; dolichol-linked oligosaccharide synthesis; N-linked glycan precursor biosynthesis; N-linked glycan precursor biosynthetic process
Parent terms: is a carbohydrate derivative biosynthetic process; part of protein N-linked glycosylation
Aspect: biological process
Evidence codes: IBA biological aspect of ancestor; IEA electronic annotation; IMP mutant phenotype; ISS sequence or structural similarity

Genes annotated directly (9):
- alg1 (hypothetical protein): involved in, ISS
- alg10 (dolichyl-phosphate-glucose alpha-1,2-glucosyltransferase): involved in, IEA
- alg12 (dolichyl-phosphate-mannose alpha-1,6-mannosyltransferase): acts upstream of or within, ISS
- alg2 (hypothetical protein): acts upstream of or within, ISS | involved in, IBA
- alg7: involved in, IEA
- alg8 (dolichyl-phosphate-glucose alpha-1,3-glucosyltransferase): acts upstream of or within, ISS | involved in, ISS; IBA
- alg9 (dolichyl-phosphate-mannose alpha-1,2-mannosyltransferase): acts upstream of or within, IMP PMID:23320427
- rft1 (RFT1 family protein): involved in, IEA; ISS
- ugt1 (hypothetical protein): involved in, IEA; IBA

Genes annotated directly: involved in, IBA (8):
alg11 alg6 DDB_G0284423 dgtA dgtB dpm2-1 dpm2-2 dpm3
